Organism: Macaca mulatta
Source: Gene Ontology annotations
Aspect: biological process
Evidence codes: IEA electronic annotation

Genes annotated directly: involved in, IEA (7):
- MAML1 (mastermind like transcriptional coactivator 1)
- MYOG (myogenin)
- RBM24 (RNA binding motif protein 24)
- SMYD1 (SET and MYND domain containing 1)
- PIEZO1 (piezo type mechanosensitive ion channel component 1)
- MMP14 (matrix metallopeptidase 14)
- ATP11A (ATPase phospholipid transporting 11A)

Further genes annotated to more specific terms (1):
CYP26B1

GO term: positive regulation of myotube differentiation
Any process that activates, maintains or increases the frequency, rate or extent of myotube differentiation. Myotube differentiation is the process in which a relatively unspecialized cell acquires specialized features of a myotube cell. Myotubes are multinucleated cells that are formed when proliferating myoblasts exit the cell cycle, differentiate and fuse.
Identifier: GO:0010831
Parent terms: is a regulation of myotube differentiation; is a positive regulation of striated muscle cell differentiation
Regulates: positively regulates myotube differentiation
Child terms with annotated genes: positive regulation of skeletal muscle fiber differentiation (2)
